Organism: Rattus norvegicus
Source: Gene Ontology annotations
Aspect: cellular component
Evidence codes: IBA biological aspect of ancestor; IEA electronic annotation; ISO sequence orthology; ISS sequence or structural similarity; TAS traceable author statement

Genes annotated directly (11):
- Polr2d: part of, IEA; ISO
- Polr2i: part of, IEA; ISO
- Myzap (myocardial zonula adherens protein): part of, IBA
- Polr2sl1: part of, IBA; IEA
- Polr2e: part of, ISS; IBA; IEA; ISO
- Polr2c: part of, IBA; IEA; ISO
- Polr2g: part of, ISS; IBA; ISO
- Polr2l: part of, IBA; IEA; ISO
- Polr2j: part of, IEA; IBA; ISO
- Polr2b: part of, IBA; IEA; ISO
- Polr2f: part of, TAS PMID:10393248; IEA; ISS; IBA; 1 more

Genes annotated directly: part of, IBA; ISO (4):
- LOC120098305 (DNA-directed RNA polymerases I, II, and III subunit RPABC3-like)
- Polr2a
- Polr2h
- Polr2m

Genes annotated directly: part of, ISO (24):
- LOC134483230
- LOC134483213
- LOC134483161
- LOC134483577
- LOC134483601
- LOC134483490
- LOC134483598
- LOC134483149
- LOC134483124
- LOC134483586
- LOC134483254
- LOC134483148
- Polr2k
- LOC134483184
- LOC134483147
- LOC134483489
- LOC134483171
- LOC134483217
- LOC134483257
- LOC134483481
- LOC134483117
- LOC134483182
- LOC134483125
- LOC134483256

GO term: RNA polymerase II, core complex
RNA polymerase II, one of three nuclear DNA-directed RNA polymerases found in all eukaryotes, is a multisubunit complex; typically it produces mRNAs, snoRNAs, and some of the snRNAs. Two large subunits comprise the most conserved portion including the catalytic site and share similarity with other eukaryotic and bacterial multisubunit RNA polymerases. The largest subunit of RNA polymerase II contains an essential carboxyl-terminal domain (CTD) composed of a variable number of heptapeptide repeats (YSPTSPS). The remainder of the complex is composed of smaller subunits (generally ten or more), some of which are also found in RNA polymerases I and III. Although the core is competent to mediate ribonucleic acid synthesis, it requires additional factors to select the appropriate template.
Identifier: GO:0005665
Synonyms: DNA-directed RNA polymerase II, core complex
Parent terms: is a nuclear DNA-directed RNA polymerase complex; part of RNA polymerase II, holoenzyme
